Organism: Homo sapiens
Source: Enrichr library Rummagene transcription factors
Set type: gene sets mined from supplementary tables of open-access papers
Resource: https://rummagene.com/

Genes (182):
ATM FKBP1C LPXN DECR1 GLRX2 F7 FSCN2 CRNKL1 ORC2 AGO4 RBMY1E SAMM50 PDS5B TUBGCP5 CALY EDN2 KATNA1 CDK13 ATG16L1 EGFL6 CLEC7A H2AC8 GOPC ZFP36 BRCA1
RBM3 MPHOSPH6 BRCA2 H1-3 CARM1 ERCC1 CCND2 NDE1 RIPK1 ARID1B NHEJ1 TBX3 E2F1 EYA3 XRCC5 PAFAH1B1 SMG1 NCBP1 CCNE2 MAP3K2 NPAT KNL1 RPA2 SHROOM3 MCM5
EIF2A PRDX5 KIFAP3 MYL2 SMARCC1 SNRPB2 IL1RAP COX11 RNF20 TERF1 MPG TRIOBP EDNRB GATAD2A CDC25B AIFM1 TMEM70 ARL8B RBMY1C INTS6 GPX3 POLA1 MAP3K5 NUP98 PRC1
PURA SRSF10 MAP3K6 ATG9A H2BC5 AKAP8 FANCC RBMY1J PSRC1 TNFRSF19 KPNA3 RRM1 SH2D3C ATP7A CEP135 PRKCG PRKCZ RNGTT DTYMK MAU2 CENPH UIMC1 ACVR1 RBMY1D CPAP
PBK MUL1 TAF12 HOOK3 PIK3R1 GTSE1 USF2 MRPS26 DSTN TRNT1 DNMT3B NDC1 RBMY1A1 LIG3 RSF1 H2AC4 BTG2 ATXN1 RNH1 PTK2B TUBG1 INO80 RAB8A MTRF1 PARD6B
SRSF4 REV1 APC TNKS DOCK7 H2BC13 MCM3 CUL3 NSD3 HDAC4 H2AC7 CIT RBMY1F H1-5 CDK5R1 RAD54B MTIF3 HNRNPUL1 FKBP1A RBMY1B LATS1 CSDC2 MSH3 ITGA6 TRMU
MRPS11 HJURP ERCC4 MYSM1 CENPE ATG4C AKT1 FBXO31 NOP56 SDCBP DNM2 SNRPB CDKN1A EYA2 CDH13 STK16 WFS1 CLASP1 FAS PCNA GSK3A ENPP1 BMPR2 THRA HMGN2
THAP1 L3MBTL2 EIF2B3 MAP3K11 CLP1 XRN2 IL12A

Gene set: PMC3189923-pone.0025991.s001.xlsx-CENPB-Unnamed 1 CENPB
Study: PMC3189923
